EME1 (Homo sapiens): relations recorded in MSigDB transcription factor motif sets

EME1 has its expression controlled by ARNT; ELK1; ESR1; MAX; MYC; PAX2; RORA; SREBF1.